T Cell Receptor Complex (GO:0042101)
Homo sapiens, Enrichr library GO Cellular Component 2026

Set type: genes annotated to a Gene Ontology cellular component
Resource: http://www.geneontology.org/

Genes (15):
SYK, TRB, ALCAM, CD3E, TRA, ZAP70, CD6, CD3G, CD4, CD247, CD3D, TRAT1, CD8B, CEACAM1, CD8A
